Organism: Homo sapiens
Source: Enrichr library ARCHS4 IDG Coexp
Set type: genes whose expression correlates most with the named gene across public RNA-seq samples
Resource: http://amp.pharm.mssm.edu/archs4

Genes (299):
KIAA0232 KTN1 HERC1 IFT88 CSRNP2 ROCK2 PPP2R3A PIKFYVE PPP2R2B ANKRD50 TRIM36 RP11-312B8.2 RGS7BP RPL17P17 SACS FNDC3B KLHL13 KBTBD2 ADAM22 AC024560.3 USP33 RANBP3L BRWD1 AC107982.4 ARHGAP5
VPS13D FERMT2 MFSD8 FAXC ZNF35 OCRL SLC9A6 ZNF510 AZIN1 SLC25A1P5 SPAG9 CRYBG3 RNF17 EXOC6B TGFBR1 FAM169A DST FMNL2 SUCO MCFD2 MAPK6 RP11-535M15.2 CLTC RP11-73M18.2 MACIR
TNKS2 UBXN7 KCNH1 PDE4DIP MACO1 IFIT5 ARHGAP35 NFIA RP11-525G12.1 RPL18P10 DMXL2 KDM1A CHML PLA2G4A TRIM2 ARHGEF11 CEP170P1 AKAP11 PRKAB2 UBR3 SNX3 BLTP1 TESK2 CYFIP1 LRRC7
MED13L BMPR2 LIFR TRAK2 SEC24A PCDHGB3 OSBPL8 CH17-472G23.4 NSD1 DCLK1 GOLGA5 CKAP5 DICER1 GDF9 GLUD1 ICE1 SYT16 DGKB ARMCX2 LRRC37A4P CCSER2 KIF1B FAM13B ZBED6 SPIN1
NFAT5 TMX2 ZNF460 VPS13A ENC1 FER CTTNBP2NL RAP2A SYNE1 NANOGP5 TULP4 MAP1A CLEC9A GABRG1 RIGI FKTN CAPRIN1 APC TRIO AMPH CH17-262O2.2 RP11-579O24.1 ERBIN ERCC6 RP1-102G20.2
ATP6V1A CCDC87 STAU2 RTN4 SGTB RAB18 C4orf51 ZMYM4 AC007389.1 ARPP19 CEP350 PHKA1P1 OPA1 RPL7P61 DCTN4 RASGEF1B TAF1B AFAP1 MAP4 STRN RMP64 MTRNR2L11 CANX ZFYVE1 CALU
KLHL9 MTRNR2L1 PHF3 ZNF407 BPNT2 TSTD2 COPB1 RP1-182O16.2 UBTD2 ATP2B1 KCNA1 ATRNL1 DNM3 MATR3 USO1 ERVFRD-1 NBN WDR47 SMARCA5 PAFAH1B1 ST8SIA2 RP11-306K13.1 CPLANE1 DOCK4 DYNC1I1
UHMK1 MAP2 SLC1A2 ALMS1 FBXO30 ITGAV RB1CC1 RP5-905H7.10 AHCTF1 AC096949.1 FAT3 NUP58 SMG8 DNAJC13 MED13 TBCEL FRMD7 ZNF652P1 PICALM RNF13 CCSAP RP11-22B10.3 RASSF8 UBE3A UBR5
DNAJC6 SNAP91 NUP133 BLTP3B GNB4 ADAM9 CYSLTR2 HERC5 ACSL3 RBFOX2 LONRF2 ZNF697 NLK SSR3 ANKRD30BP3 TNKS ABL2 PAN2 ZNF91 POU4F2 TMOD2 SORBS2 RPL29P22 DGKI ECPAS
PSD3 MTRNR2L12 LRIT2 ZFYVE9 CAMSAP2 SECISBP2L SCN8A CYP51A1 SYNJ1 GSK3B DCAF6 ZRANB1 APBB2 AGGF1P8 BTBD10 FNBP1L COPA AC007919.18 C4orf50 KIF5B RANBP2 IL27 RAB10 PJA2 MACF1
SHC3 FAM13A DMXL1 SYT11 RP5-837I24.5 KLHL11 SLC8A1 ATAD2B TRIP12 TNPO1 ZNF98 GXYLT1P3 PRKACB VPS37A APBB1 BNIP3P4 IREB2 NCKAP1 CLIC4 AL109923.1 DKK3 PDC EPHA5 ANO3 CHN1
SPTAN1 ACTG1P16 CEP170 INSIG2 WDFY3 DIP2B RRAGC PFN2 GNAI3 ANK2 DYNC1H1 IL6ST MPDZ CTD-2583A14.10 ANTXR2 BBS9 PANK3 PPP3R1 BIRC2 RNF138 TMEM184C MYO5A CTB-20D2.1 FAM220A

Gene list: RPS6KC1 IDG kinase ARCHS4 coexpression
